Organism: Rattus norvegicus
Source: Gene Ontology annotations
Aspect: biological process
Evidence codes: IBA biological aspect of ancestor; IEA electronic annotation; IMP mutant phenotype; ISO sequence orthology

Genes annotated directly (4):
- Gypa (glycophorin A): acts upstream of or within, ISO
- Mlc1 (modulator of VRAC current 1): involved in, IBA; IEA; ISO
- Ryr1 (ryanodine receptor 1): involved in, IMP PMID:19398777
- Trpv4 (transient receptor potential cation channel, subfamily V, member 4): acts upstream of or within, ISO

Shown not to apply (1):
- Trpv4 : involved in, IMP PMID:23136043

Further genes annotated to more specific terms (14):
Arhgef2, Bad, Bdkrb2, Cln3, Efhd1, Epo, Letm1, Micu1, Ptger2, Ptgs2, Slc25a23, Tifab, Usp15, Ybx3

GO term: regulation of response to osmotic stress
Any process that modulates the rate or extent of the response to osmotic stress.
Identifier: GO:0047484
Parent terms: is a regulation of response to stress
Regulates: regulates response to osmotic stress
Child terms with annotated genes: regulation of cellular response to osmotic stress (14); regulation of response to salt stress (4)
